Organism: Homo sapiens
Source: DisGeNET, all sources
Class: Disease or Syndrome

Score below 0.1, mostly text-mined (30):
- IL17A (interleukin 17A)
- MAPK8 (mitogen-activated protein kinase 8)
- NLRP3 (NLR family pyrin domain containing 3)
- APCS (amyloid P component, serum)
- CASP1 (caspase 1)
- CHI3L1 (chitinase 3 like 1)
- NR5A2 (nuclear receptor subfamily 5 group A member 2)
- IFNB1 (interferon beta 1)
- IL1B (interleukin 1 beta)
- IL13 (interleukin 13)
- INPP5D (inositol polyphosphate-5-phosphatase D)
- LGALS3 (galectin 3)
- SH2D1A (SH2 domain containing 1A)
- MEFV (MEFV innate immunity regulator, pyrin)
- P2RX5 (purinergic receptor P2X 5)
- SERPINB6 (serpin family B member 6)
- PRKCD (protein kinase C delta)
- PTCH1 (patched 1)
- MAP3K7 (mitogen-activated protein kinase kinase kinase 7)
- TLR2 (toll like receptor 2)
- TNF (tumor necrosis factor)
- TRAF6 (TNF receptor associated factor 6)
- SOCS1 (suppressor of cytokine signaling 1)
- RIPK1 (receptor interacting serine/threonine kinase 1)
- ATG5 (autophagy related 5)
- ISG15 (ISG15 ubiquitin like modifier)
- TRAF3IP2 (TRAF3 interacting protein 2)
- RIPK3 (receptor interacting serine/threonine kinase 3)
- CLEC7A (C-type lectin domain containing 7A)
- ZC3H12A (zinc finger CCCH-type containing 12A)

Disease: Infection by Candida albicans
UMLS: C0276680
